Organism: Danio rerio
Source: FishEnrichr library Phenotype GeneRIF
Set type: genes linked to the term through PubMed papers that mention both

Genes (12):
isl2a mnx1 scn8aa dpysl2b isl1a prdm14 notum2 tpcn2 cdh2 nkx6-1 dpysl3 nkx6-2

Gene set: CaP motoneuron
